Phenotype: larval ventral tracheal anastomosis 0
Species: Drosophila melanogaster
Database: FlyBase phenotype annotations (phenotypic class, or the anatomical structure affected)
Description: Any embryonic/larval ventral tracheal anastomosis (FBbt:00000336) that is connected to some embryonic/larval ganglionic tracheal branch 0 (FBbt:00000326).
Identifier: FBbt:00000337
Synonyms: VA0
Parent terms: is a embryonic/larval ventral tracheal anastomosis

Genes whose perturbation gives this phenotype (1):
- comm (commissureless): comm<1> PMID:8582294
